# nervous system disease

Organism: Homo sapiens
Source: Rat Genome Database disease ontology annotations
Further genes annotated only to more specific terms: 12333
Evidence codes: EXP inferred from experiment; ISO sequence orthology

A disease of anatomical entity that is located in the central nervous system or located in the peripheral nervous system.

Genes annotated directly (54):
- ABCB1 (ATP binding cassette subfamily B member 1): EXP from CTD PMID:17015054
- ABCC2 (ATP binding cassette subfamily C member 2): EXP from CTD PMID:21064136
- ABCG2 (ATP binding cassette subfamily G member 2 (JR blood group)): EXP from CTD PMID:21064136
- ACHE (acetylcholinesterase (Yt blood group)): EXP from CTD PMID:22240983
- ADRB2 (adrenoceptor beta 2): EXP from CTD PMID:21245421
- ARFGAP1 (ARF GTPase activating protein 1): EXP from CTD PMID:20805988
- ASCL1 (achaete-scute family bHLH transcription factor 1): EXP from CTD PMID:23203475
- ATF3 (activating transcription factor 3): EXP from CTD PMID:18701217
- ATXN8OS (ATXN8 opposite strand lncRNA): EXP from CTD PMID:12470185
- BDNF (brain derived neurotrophic factor): EXP from CTD PMID:22240983
- CAMKK1 (calcium/calmodulin dependent protein kinase kinase 1): EXP from CTD PMID:21245421
- CASP3 (caspase 3): EXP from CTD PMID:12196588
- CASP9 (caspase 9): EXP from CTD PMID:11150333
- CHRNA4 (cholinergic receptor nicotinic alpha 4 subunit): EXP from CTD PMID:20805988
- CSF3 (colony stimulating factor 3): EXP from CTD PMID:17047649
- CYP2C8 (cytochrome P450 family 2 subfamily C member 8): EXP from CTD PMID:21245421
- CYP2C9 (cytochrome P450 family 2 subfamily C member 9): EXP from CTD PMID:21245421
- DHFR (dihydrofolate reductase): EXP from CTD PMID:21064136
- DPYD (dihydropyrimidine dehydrogenase): EXP from CTD PMID:16435204
- EN1 (engrailed homeobox 1): EXP from CTD PMID:21892157
- FOS (Fos proto-oncogene, AP-1 transcription factor subunit): EXP from CTD PMID:12890883
- FOXG1 (forkhead box G1): EXP from CTD PMID:23203475
- GFAP (glial fibrillary acidic protein): EXP from CTD PMID:10773198
- GUSB (glucuronidase beta): EXP from CTD PMID:7073948
- HES5 (hes family bHLH transcription factor 5): EXP from CTD PMID:23203475
- ID3 (inhibitor of DNA binding 3): EXP from CTD PMID:21245421
- KCNQ2 (potassium voltage-gated channel subfamily Q member 2): EXP from CTD PMID:20805988
- MTHFR (methylenetetrahydrofolate reductase): EXP from CTD PMID:21064136
- MTRR (5-methyltetrahydrofolate-homocysteine methyltransferase reductase): EXP from CTD PMID:21064136
- NEUROD1 (neuronal differentiation 1): EXP from CTD PMID:23203475
- NFATC2 (nuclear factor of activated T cells 2): EXP from CTD PMID:21245421
- NGF (nerve growth factor): EXP from CTD PMID:15093677
- NOD1 (nucleotide binding oligomerization domain containing 1): EXP from CTD PMID:11158245
- NOS1 (nitric oxide synthase 1): EXP from CTD PMID:9495865
- NOTCH1 (notch receptor 1): EXP from CTD PMID:23203475
- PENK (proenkephalin): EXP from CTD PMID:12030189
- PNPLA6 (patatin like domain 6, lysophospholipase): EXP from CTD PMID:8211998
- PRODH (proline dehydrogenase 1): EXP from CTD PMID:17412540
- PTGS2 (prostaglandin-endoperoxide synthase 2): EXP from CTD PMID:10698006
- SCN8A (sodium voltage-gated channel alpha subunit 8): EXP from CTD PMID:15170223
- SELENOP (selenoprotein P): EXP from CTD PMID:14704310
- SERPINE1 (serpin family E member 1): EXP from CTD PMID:21245421
- SHMT1 (serine hydroxymethyltransferase 1): EXP from CTD PMID:21064136
- SLC10A2 (solute carrier family 10 member 2): EXP from CTD PMID:21245421
- SLC18A2 (solute carrier family 18 member A2): EXP from CTD PMID:12890883
- SLC19A1 (solute carrier family 19 member 1): EXP from CTD PMID:21064136
- SLC2A1 (solute carrier family 2 member 1): EXP from CTD PMID:23452774
- SLC6A3 (solute carrier family 6 member 3): EXP from CTD PMID:12890883
- SOD1 (superoxide dismutase 1): EXP from CTD PMID:11158245
- TNF (tumor necrosis factor): EXP from CTD PMID:14999072
- TP53 (tumor protein p53): ISO from CTD PMID:9369336
- TTC19 (tetratricopeptide repeat domain 19): EXP from CTD PMID:21278747
- TTPA (alpha tocopherol transfer protein): EXP from CTD PMID:11752462
- TYMS (thymidylate synthetase): EXP from CTD PMID:21064136

Identifier: DOID:863
Synonyms: nervous system diseases; nervous system disorder; nervous system disorders; neurological disorder; neurological disorders; neurologic disorder
Parent terms: is a disease of anatomical entity
Child terms with annotated genes: sensory system disease (10264); alpha-methylacyl-CoA racemase deficiency (1); Norrie disease (3); intestinal pseudo-obstruction (30); neurodegenerative disease (2487); congenital nervous system abnormality (911); central nervous system disease (7218); toxic encephalopathy (216); autoimmune disease of the nervous system (392); peripheral nervous system disease (2720); herpes zoster (5); Neurocutaneous Syndromes (68); BILIARY, RENAL, NEUROLOGIC, AND SKELETAL SYNDROME (1); Nerve Injuries (47); Neurologic Manifestations (10855); Chronobiology Disorders (23); Congenital Cataracts, Facial Dysmorphism, and Neuropathy (2); Nervous System Trauma (616); Infantile-Onset Multisystem Neurologic, Endocrine, and Pancreatic Disease (2); Nervous System Malformations (1505); Nervous System Neoplasms (2806); Polyglucosan Body Disease, Adult Form (1); LETM1-ASSOCIATED CLINICAL SPECTRUM WITH PREDOMINANT NERVOUS SYSTEM INVOLVEMENT (1)
